Staphylococcus epidermidis RP62A: curated Gene Ontology annotations
Source: UniProt-GOA
Evidence codes: IDA direct assay; ISS sequence or structural similarity

L-alanine catabolic process (biological process, GO:0042853)
- ald (Alanine dehydrogenase): involved in, ISS

L-lysine biosynthetic process (biological process, GO:0009085)
- dapE (Succinyl-diaminopimelate desuccinylase): involved in, ISS

L-threonine metabolic process (biological process, GO:0006566)
- ilvA (L-threonine dehydratase biosynthetic IlvA): involved in, ISS

cell redox homeostasis (biological process, GO:0045454)
- SERP1075 (Bacilliredoxin SERP1075): involved in, ISS
- SERP1006 (Bacilliredoxin SERP1006): involved in, ISS

chorismate biosynthetic process (biological process, GO:0009423)
- aroE (Shikimate dehydrogenase (NADP(+))): involved in, IDA PMID:19215302

fatty acid elongation (biological process, GO:0030497)
- fabG (3-oxoacyl-[acyl-carrier-protein] reductase FabG): involved in, ISS

glycerol metabolic process (biological process, GO:0006071)
- glpK (Glycerol kinase): involved in, ISS

propionate catabolic process (biological process, GO:0019543)
- acnA (Aconitate hydratase A): involved in, ISS

regulation of gene expression (biological process, GO:0010468)
- saeR (Response regulator SaeR): involved in, IDA PMID:24592198

shikimate metabolic process (biological process, GO:0019632)
- aroE: involved in, IDA PMID:19215302

tricarboxylic acid cycle (biological process, GO:0006099)
- acnA: involved in, ISS

cell septum (cellular component, GO:0030428)
- lyrA (Lysostaphin resistance protein A): located in, ISS

cytoplasm (cellular component, GO:0005737)
- dnaN (Beta sliding clamp): located in, ISS
- pflB (Formate acetyltransferase): located in, ISS
- ahpC (Alkyl hydroperoxide reductase C): located in, ISS
- glnA (Glutamine synthetase): located in, ISS

cytosol (cellular component, GO:0005829)
- ald: located in, ISS

plasma membrane (cellular component, GO:0005886)
- ltaA (Proton-coupled antiporter flippase LtaA): located in, ISS
- SERP0527 (Type II NADH:quinone oxidoreductase): located in, ISS
- lyrA: located in, ISS
- lacE (PTS system lactose-specific EIICB component): located in, ISS

(S)-2-(5-amino-1-(5-phospho-D-ribosyl)imidazole-4-carboxamido) succinate lyase (fumarate-forming) activity (molecular function, GO:0070626)
- purB (Adenylosuccinate lyase): enables, ISS

2-methylisocitrate dehydratase activity (molecular function, GO:0047456)
- acnA: enables, ISS

3'-5' DNA helicase activity (molecular function, GO:0043138)
- recG (ATP-dependent DNA helicase RecG): enables, ISS

3-oxoacyl-[acyl-carrier-protein] reductase (NADPH) activity (molecular function, GO:0004316)
- fabG: enables, ISS

4 iron, 4 sulfur cluster binding (molecular function, GO:0051539)
- acnA: enables, ISS

ATP hydrolysis activity (molecular function, GO:0016887)
- recG: enables, ISS

ATP-dependent diacylglycerol kinase activity (molecular function, GO:0004143)
- dagK (Diacylglycerol kinase): enables, ISS

L-alanine dehydrogenase (NAD+) activity (molecular function, GO:0000286)
- ald: enables, ISS

N6-(1,2-dicarboxyethyl)AMP AMP-lyase (fumarate-forming) activity (molecular function, GO:0004018)
- purB: enables, ISS

NAD binding (molecular function, GO:0051287)
- gapA2 (Glyceraldehyde-3-phosphate dehydrogenase 2): enables, ISS
- gapA1 (Glyceraldehyde-3-phosphate dehydrogenase 1): enables, ISS

NADH dehydrogenase (quinone) (non-electrogenic) activity (molecular function, GO:0050136)
- SERP0527: enables, ISS

NADH-dependent peroxiredoxin activity (molecular function, GO:0102039)
- ahpC: enables, ISS

NADP binding (molecular function, GO:0050661)
- fabG: enables, ISS
- aroE: enables, IDA PMID:19215302

S-methyl-5-thioadenosine phosphorylase activity (molecular function, GO:0017061)
- pgeF (Peptidoglycan editing factor PgeF): enables, ISS

aconitate hydratase activity (molecular function, GO:0003994)
- acnA: enables, ISS

adenosine deaminase activity (molecular function, GO:0004000)
- pgeF: enables, ISS

dihydrolipoyllysine-residue succinyltransferase activity (molecular function, GO:0004149)
- odhB (Dihydrolipoyllysine-residue succinyltransferase component of 2-oxoglutarate dehydrogenase complex): enables, ISS

formate C-acetyltransferase activity (molecular function, GO:0008861)
- pflB: enables, ISS

glutamine synthetase activity (molecular function, GO:0004356)
- glnA: enables, ISS

glyceraldehyde-3-phosphate dehydrogenase (NAD+) (phosphorylating) activity (molecular function, GO:0004365)
- gapA2: enables, ISS
- gapA1: enables, ISS

glycerol kinase activity (molecular function, GO:0004370)
- glpK: enables, ISS

glycine-tRNA ligase activity (molecular function, GO:0004820)
- glyQS (Glycine--tRNA ligase): enables, ISS

guanine phosphoribosyltransferase activity (molecular function, GO:0052657)
- hpt (Hypoxanthine-guanine phosphoribosyltransferase): enables, ISS

hypoxanthine phosphoribosyltransferase activity (molecular function, GO:0004422)
- hpt: enables, ISS

isocitrate dehydrogenase (NADP+) activity (molecular function, GO:0004450)
- icd (Isocitrate dehydrogenase [NADP]): enables, ISS

mRNA 3'-UTR binding (molecular function, GO:0003730)
- acnA: enables, ISS

mRNA binding (molecular function, GO:0003729)
- acnA: enables, ISS

manganese ion binding (molecular function, GO:0030145)
- SERP1310 (Putative dipeptidase SERP1310): enables, ISS

phosphatidate cytidylyltransferase activity (molecular function, GO:0004605)
- cdsA (Phosphatidate cytidylyltransferase): enables, ISS

phosphoenolpyruvate-protein phosphotransferase activity (molecular function, GO:0008965)
- ptsI (Phosphoenolpyruvate-protein phosphotransferase): enables, ISS

proline:sodium symporter activity (molecular function, GO:0005298)
- putP (Sodium/proline symporter): enables, ISS

protein dimerization activity (molecular function, GO:0046983)
- glyQS: enables, ISS

protein histidine kinase activity (molecular function, GO:0004673)
- walK (Sensor protein kinase WalK): enables, ISS

shikimate 3-dehydrogenase (NADP+) activity (molecular function, GO:0004764)
- aroE: enables, IDA PMID:19215302

succinyl-diaminopimelate desuccinylase activity (molecular function, GO:0009014)
- dapE: enables, ISS

superoxide dismutase activity (molecular function, GO:0004784)
- sodA (Superoxide dismutase [Mn/Fe]): enables, ISS

tRNA dihydrouridine synthase activity (molecular function, GO:0017150)
- dus (Probable tRNA-dihydrouridine synthase): enables, ISS

thiaminase activity (molecular function, GO:0050334)
- tenA (Aminopyrimidine aminohydrolase): enables, ISS

type I site-specific deoxyribonuclease activity (molecular function, GO:0009035)
- hsdR (Type I restriction enzyme SepRPIP endonuclease subunit): enables, ISS

zinc ion binding (molecular function, GO:0008270)
- SERP1310: NOT enables, ISS
- dapE: enables, ISS
